Curated Gene Ontology annotations of one organism
Evidence codes: EXP inferred from experiment; IDA direct assay; IMP mutant phenotype; IPI physical interaction; ISS sequence or structural similarity

cytoplasm (cellular component, GO:0005737)
- A4GVE9 (Eukaryotic translation initiation factor 5A): located in, ISS
- SepSecS (O-phosphoseryl-tRNA(Sec) selenium transferase): located in, IDA PMID:26586914

cytosol (cellular component, GO:0005829)
- PEX5 (Glycosomal targeting signal receptor): located in, IDA PMID:10788481
- PEX7 (Glycosomal targeting signal 2 receptor): located in, IDA PMID:18178267

endoplasmic reticulum (cellular component, GO:0005783)
- LPG3 (Endoplasmin homolog): located in, EXP PMID:12198148

glycosome (cellular component, GO:0020015)
- LdCL_360018300 (Fructose-bisphosphate aldolase): located in, IDA PMID:24475071
- PEX5: located in, IDA PMID:10788481
- C8CCV9 (L-gulonolactone oxidase): part of, IDA PMID:21907739

glycosome lumen (cellular component, GO:0034468)
- PEX7: located in, IDA PMID:18178267

glycosome membrane (cellular component, GO:0046860)
- PEX14 (Glycosomal membrane protein PEX14): located in, IDA PMID:12387850; located in, IDA PMID:18178267; located in, IDA PMID:29259081

host cell cytosol (cellular component, GO:0044164)
- LdCL_360018300: located in, IDA PMID:18028878

microtubule cytoskeleton (cellular component, GO:0015630)
- KMP-11 (Kinetoplastid membrane protein 11): located in, ISS

mitochondrion (cellular component, GO:0005739)
- LDBPK_251090 (Frataxin-like protein, mitochondrial): located in, IDA PMID:26032732

motile cilium (cellular component, GO:0031514)
- LdCL_360018300: located in, IDA PMID:24475071

plasma membrane (cellular component, GO:0005886)
- RAC-B (Receptor-type adenylate cyclase B): located in, ISS
- RAC-A (Receptor-type adenylate cyclase A): located in, ISS

GMP reductase activity (molecular function, GO:0003920)
- GMPR (GMP reductase): enables, EXP PMID:7159467

O-phosphoseryl-tRNA(Sec) selenium transferase activity (molecular function, GO:0098621)
- SepSecS: enables, EXP PMID:26586914

cysteine desulfurase activity (molecular function, GO:0031071)
- LdCL_270015900 (cysteine desulfurase): enables, IDA PMID:26032732

deoxyhypusine monooxygenase activity (molecular function, GO:0019135)
- DOHH (Deoxyhypusine hydroxylase): enables, EXP PMID:22438895

deoxyhypusine synthase activity (molecular function, GO:0034038)
- B5APK2 (Deoxyhypusine synthase): enables, EXP PMID:19880510; enables, ISS

ferroxidase activity (molecular function, GO:0004322)
- LDBPK_251090: enables, ISS

fructose-bisphosphate aldolase activity (molecular function, GO:0004332)
- LdCL_360018300: enables, IDA PMID:24475071

glutamate 5-kinase activity (molecular function, GO:0004349)
- G5K (Glutamate 5-kinase): enables, IDA PMID:29777624

identical protein binding (molecular function, GO:0042802)
- G5K: enables, IDA PMID:29777624

iron ion binding (molecular function, GO:0005506)
- LDBPK_251090: enables, IDA PMID:26032732
- DOHH: enables, IDA PMID:22438895

ornithine decarboxylase activity (molecular function, GO:0004586)
- P27116 (Ornithine decarboxylase): enables, EXP PMID:7947774

peroxisome signal sequence receptor activity (molecular function, GO:0000268)
- PEX5: enables, IDA PMID:15929724; enables, IDA PMID:10788481; enables, IDA PMID:38675653

protein binding (molecular function, GO:0005515)
- PEX14: enables, IPI with UniProtKB:A0A3S7X906 PMID:12387850
- LdCL_350041700 (NIF system FeS cluster assembly NifU N-terminal domain-containing protein): enables, IPI with UniProtKB:I7HD01 PMID:26032732
- PEX5: enables, IPI with UniProtKB:A0A3S7WWU5 PMID:12387850
- LDBPK_251090: enables, IPI with UniProtKB:A0A3S7X9M5 PMID:26032732

protein homodimerization activity (molecular function, GO:0042803)
- B5APK2: enables, IDA PMID:19880510

protein phosphatase binding (molecular function, GO:0019903)
- LdCL_360018300: enables, IPI with UniProtKB:P29351 PMID:18028878

ribose-5-phosphate isomerase activity (molecular function, GO:0004751)
- G9JM00 (Ribose 5-phosphate isomerase B): enables, IDA PMID:22483752

selenotransferase activity (molecular function, GO:0016785)
- SepSecS: enables, IDA PMID:26586914

L-proline biosynthetic process (biological process, GO:0055129)
- G5K: involved in, IDA PMID:29777624

conversion of seryl-tRNAsec to selenocys-tRNAsec (biological process, GO:0001717)
- SepSecS: involved in, IDA PMID:26586914

cytoskeleton organization (biological process, GO:0007010)
- KMP-11: involved in, ISS

peptidyl-hypusine biosynthetic process (biological process, GO:0008612)
- B5APK2: involved in, IDA PMID:19880510
- A4GVE9: involved in, IDA PMID:19880510
- DOHH: involved in, IDA PMID:22438895

protein import into peroxisome matrix, docking (biological process, GO:0016560)
- PEX14: involved in, IDA PMID:29259081
- PEX5: involved in, IDA PMID:12387850

protein targeting to peroxisome (biological process, GO:0006625)
- PEX5: involved in, IDA PMID:12387850

symbiont-mediated perturbation of host immune response (biological process, GO:0052553)
- LdCL_360018300: involved in, IDA PMID:24475071

symbiont-mediated suppression of host immune response (biological process, GO:0052562)
- LdCL_360018300: involved in, IDA PMID:18028878

symbiont-mediated suppression of host protein localization to phagocytic vesicle (biological process, GO:0036522)
- LPG2 (Sugar phosphate transporter domain-containing protein): involved in, IMP (has input UniProtKB:Q9R0N3) in interaction with taxon 10090 PMID:25063865

Organism: Leishmania donovani
